Organism: Homo sapiens
Source: ChEA3 tissue library, liver
Content: genes co-expressed with the factor in samples of this tissue

Co-expressed genes (300):
VIRMA, ZNF621, VPS13B, ZFP62, ERC1, SP1, SIPA1L3, GTF2I, EVC, ARFGEF1, ASXL2, RBM12B, GIGYF2, NSD1, ZNF417, PTK2, ASH1L, RNF169, ELK4, ZKSCAN8, CRHR2, KDM3B, ZNF250, ZNF142, NCOA6,
BAZ2A, ZNF264, ZNF8, SRCAP, SETD2, NF1, ZNF507, UBR5, CREBBP, KATNIP, CEP89, LRIG2, MRTFB, FARP2, GK5, EXOC4, LHX4, MTCL2, RALGAPB, ZNF234, PAXIP1, ZNF252P, ZNF609, ZNF445, ZNF594,
ANKRD17, PRRC2C, SMCR8, JRK, QSER1, RPRD2, TCF20, NIPBL, TRIO, UBN2, BLTP1, GON4L, USP34, RABGAP1, TRRAP, UBXN7, ZNF605, PHC3, MTR, YLPM1, RNF213, ZFR, BAZ1B, TNKS, DCDC2B,
TP53BP1, GOLGB1, EPPK1, PRP4K, ZNF704, DIDO1, FBXW8, SON, ZNF84, ZNF398, BDP1, PPHLN1, MED13L, DOCK1, TASOR, WASH5P, TASOR2, EP300, ATXN1L, ZNF510, GSK3B, WDFY3, LNPEP, EP400, KANSL1,
KMT2C, FKTN, TAF1, TET3, NOTCH2, B3GALNT2, EPG5, ALMS1, BIRC6, SPEF2, ZFP41, MED13, SETDB1, WDR35, RBM28, CNOT1, ZFC3H1, ZNF7, DMTF1, BPTF, PCNX4, MAB21L2, ZNF260, ZSCAN30, TRIP12,
TAF2, AGAP1, NCOA2, SYNGAP1, AC011330.5, PEAK1, UVSSA, MTX3, ZNF551, MTCL1, MAPK15, SACK1H, NSD3, DCAF16, ZNF780B, POGZ, CPLANE1, PRR14L, EIF2AK2, CTC-471F3.5, ZNF736, NUMA1, EPC2, CEP97, RP11-274B21.1,
TSSK4, RPGRIP1L, AGO2, ARL10, ZNF772, STRN, PCDHGB5, TPR, SMARCC2, ZNF217, STAT1, RP11-317B17.4, ANKIB1, RBM33, CHD6, ZC3H4, CDK13, CBFA2T2, B4GALNT3, ZNF329, ADAR, DST, FER, LATS1, PURB,
ZNF776, ICE1, GOLGA3, ZSCAN12, USP49, SARM1, RASAL2, DDX6, PRDM10, ZNF236, LPP, MGA, ZBTB39, CRMP1, CSPG4P12, HIP1, POLR1A, ZBTB37, CHD8, HECTD4, BICRAL, POGK, MFAP3, ARID1A, SLC12A2,
ARID2, COG5, SOCS7, SPEN, APC, ATRX, ZNF555, KMT2A, RP11-98J23.1, POU2F1, WNK1, RASA1, CYB5R5, SMARCC1, HUNK, KAT6B, PTPN14, ZFP14, ZNF587, RTL10, CNTNAP5, KIF13A, LANCL1, ZNF91, ZMYM4,
NR2C2, ZNF841, SPDYE16, CLASP2, RIF1, NFAT5, BCL9, SLF2, AHNAK, GTF3C4, BRWD1, USP37, CAMSAP2, PREPL, DNAJC13, PPIP5K1, AAK1, MKRN5P, LIG3, DCAF17, CSPP1, RAD51D, ANKRD36, UTRN, CH17-64J14.4,
RAI1, KIAA0753, PCDHGC5, AHCTF1, ZNF304, ZNF239, RHPN1, BOD1L1, ANKRD11, PIKFYVE, RAB11FIP1P1, RANBP2, IPO9, ATXN2, PUM2, FGD6, FRS2, CRYZP1, TMEM131, KDM5B, PKDREJ, NCOA3, TCF12, ZNF737, APP,
SUDS3, ZNF844, PCDHGB1, INTS3, CPSF6, ARNT2, ZBTB24, MED12, ZSCAN25, PGAP1, RP11-188C12.2, CDK6, KDM5A, LRRC37A3, KIF3A, MAGI3, MAVS, ZNF785, JADE2, DDX17, DSTNP1, ZNF514, FAM168A, ZNF587B, FAM171A1

Transcription factor: ZNF623 (zinc finger protein 623)
